# negative regulation of secretion of lysosomal enzymes

Organism: Gallus gallus
Source: Gene Ontology annotations
Aspect: biological process
Evidence codes: IEA electronic annotation

Any process that decreases the rate, frequency or extent of secretion of lysosomal enzymes, the controlled release of lysosomal enzymes by a cell.

Genes annotated directly (1):
- NR1H3 (nuclear receptor subfamily 1 group H member 3): involved in, IEA

Identifier: GO:0090341
Parent terms: is a negative regulation of protein secretion; is a regulation of secretion of lysosomal enzymes
Regulates: negatively regulates secretion of lysosomal enzymes
